BIPOLAR DISORDER X SEX INTERACTION
Homo sapiens, Enrichr library GWAS Catalog 2025

Set type: genes mapped to variants associated with a trait
Resource: https://www.ebi.ac.uk/gwas

Genes (13):
TACR1, TLE4, TUSC1, FHL2, TSNARE1, IZUMO3, ADGRB1, SLIT3, ULK4, SIPA1L2, SPDL1, TTC39B, NKAIN2
